# LU65

Organism: Homo sapiens
Source: Harmonizome dataset DepMap CRISPR Gene Dependency
Set type: cell line
Association: gene-cell line associations by sensitivity of cell line to gene knockdown
Measurement: relative cell proliferation

Giant Cell Carcinoma of the Lung cell line (Cancer Dependency Map)

Genes (278):
GHSR, CNTFR, IRAG2, LRMDA, ACTRT3, RHBDL3, FLOT2, DNAI7, IL11RA, CCL19, RBP4, LCE3B, MED12L, GRK7, ENPP2, LCE1D, SLC16A12, CLRN1, OR13C4, RNF13, XKR4, CHST2, DNAJB5, GRID1, PCK2,
AKR1B1, PROKR1, DLGAP2, TMEM202, LRRC15, P2RY14, TM4SF18, CPB1, APBA2, HSF2BP, EMP3, OR11H6, SLC6A4, LCE3E, ENTREP2, LRRC32, TMEM98, BLMH, CSTPP1, RGS8, OCM, VWA3B, NTSR1, LYRM9, PIPOX,
KIF24, ATP10A, CFI, IL6R, DNTT, FFAR4, CCL27, GABRB3, MAT1A, NR4A2, DNAI1, C1QL2, PCDH17, OR13C8, MARCO, ENTPD1, OR6M1, CYSRT1, FABP1, KRTAP10-3, DNAH11, ATOSB, GRM8, NAALADL2, MPZ,
SLC13A2, CPNE7, CADPS2, OR11H4, KIF2B, SEZ6, LYSET, MYF5, ADCY8, LRATD2, KDM6B, RREB1, DMBX1, PRSS3, LZTS1, SLC25A2, OR1G1, RNASE7, NEUROG3, HOXD12, SIM1, LMNTD1, OR4X1, FOXB2, FAM222B,
TMEM132E, KRT75, OR9K2, FAM43A, FAM219A, TTC7A, OR5AC2, LYLDT1, OR10C1, ADH6, FMO1, EFCAB5, COL24A1, C3orf18, TMEM229B, OR5T2, TDG, SP5, SPATA31F1, CTSG, LINGO1, NUDT2, PTPRB, GPR87, NDN,
TRAM1L1, ABCA3, MINAR2, BARHL2, OR9A4, CYP7A1, CYP4B1, LDB3, CHAT, OR1Q1, OR4C12, KSR1, DLG4, C1QTNF6, TP53I11, SKOR1, INSM2, TCF15, S100A11, ST6GAL2, GHRHR, INHBB, CCL14, KLHL40, TGFBRAP1,
HOXD3, ASTL, FOXD3, IBSP, SLFN13, LGI1, CDK5RAP3, TSC22D3, OXSR1, DCAF8L1, RELL2, OLFM4, INSL5, UBAP2, PCDH18, C5AR2, ACCSL, SLC29A3, CCDC158, SIGMAR1, STK40, NRXN1, IL6ST, UBE2D4, DCT,
BRICD5, SLITRK5, ITPRIPL1, KBTBD13, LHB, ARSI, JAK1, RBIS, BEND4, RAB11FIP4, CPLX2, TMSB4X, SLAMF6, TMEM119, ATP12A, PLCE1, SLC2A10, HSD17B13, SSTR1, CPNE5, MMRN2, SPOCK1, SCUBE1, FAP, LRRC59,
NFIC, SGCB, NGF, SPRED2, OCM2, ST6GALNAC5, DYNLRB2, LCE3C, CDRT15L2, CHTF18, CC2D2B, FAM110B, TFCP2L1, KEAP1, TEKT4, NOS2, SLC4A8, NPR3, MAPK1, AMPH, LACRT, RGPD4, MROH7, KCNC2, SPMIP6,
PHF24, PTDSS1, ABHD17A, IRX4, CD300LB, HNF1B, RAB14, HSD17B6, LARP7, GPC6, KCTD21, HOXA9, PTGFRN, DSCC1, WRAP53, TYR, LRP4, UCMA, NOL4, RIPK3, CEBPD, ELFN1, CABP4, NXPH2, NTRK1,
DEPTOR, DHX35, SLC35F1, SPATC1L, CD1E, WNT8A, MAGEB4, SHFL, ZNF558, PROM2, HS3ST4, TCEA2, OR51I2, DDA1, CPA3, PROKR2, GABRG2, PHF23, TRIM67, ZNF536, E2F3, CCT8L2, PRR16, CHST4, VPS36,
MYL11, CYP2C19, CCDC184

Link: https://depmap.org/portal/cell_line/ACH-000438
